GO term: nuclear outer membrane
Species: Schizosaccharomyces pombe
Database: Gene Ontology annotations
Description: The outer, i.e. cytoplasm-facing, lipid bilayer of the nuclear envelope; continuous with the endoplasmic reticulum of the cell and sometimes studded with ribosomes.
Identifier: GO:0005640
Synonyms: nucleus outer envelope; perinuclear membrane
Parent terms: is a nuclear membrane; is a organelle outer membrane; part of nuclear outer membrane-endoplasmic reticulum membrane network
Aspect: cellular component
Evidence codes: EXP inferred from experiment; IBA biological aspect of ancestor

Genes annotated directly (1):
- tht1 (nuclear membrane protein Tht1): is active in, EXP PMID:9442101; IBA
